TFIIH-class transcription factor complex binding
Drosophila melanogaster, Gene Ontology annotations

Binding to a general RNA polymerase II transcription factor belonging to the TFIIH complex, one of the factors involved in formation of the preinitiation complex (PIC) by RNA polymerase II.

Identifier: GO:0001097
Synonyms: TFIIH-class transcription factor binding
Parent terms: is a RNA polymerase II general transcription initiation factor binding
Aspect: molecular function
Evidence codes: IBA biological aspect of ancestor; IPI physical interaction; ISS sequence or structural similarity

Genes annotated directly (3):
- TfIIEbeta (Transcription factor IIEbeta): contributes to, IBA; ISS PMID:10908585
- TfIIEalpha (Transcription factor IIEalpha): contributes to, ISS PMID:10908585
- p53 (p53): enables, IPI with mrn PMID:23549790
